Tetramethrin
Homo sapiens, DSigDB

Evidence: PubChem bioassay activity

Targets (4):
- AR (androgen receptor): Potency 43.6412 uM; Ratio Potency (uM) 48.9662 uM
- ESR1 (estrogen receptor 1): Potency 48.9662 uM; Ratio Potency (uM) 54.941 uM
- HSPB1 (heat shock protein family B (small) member 1): Ratio Potency (uM) 33.4889 uM
- PPARG (peroxisome proliferator activated receptor gamma): Potency 11.8823 uM
